Organism: Arabidopsis thaliana
Source: Gene Ontology annotations
Aspect: biological process
Evidence codes: IBA biological aspect of ancestor

Genes annotated directly (1):
- RBR1 (retinoblastoma-related 1): involved in, IBA

GO term: negative regulation of G1/S transition of mitotic cell cycle
Any signaling pathway that decreases or inhibits the activity of a cell cycle cyclin-dependent protein kinase to modulate the switch from G1 phase to S phase of the mitotic cell cycle.
Identifier: GO:2000134
Parent terms: is a negative regulation of mitotic cell cycle phase transition; is a negative regulation of cell cycle G1/S phase transition; is a regulation of G1/S transition of mitotic cell cycle
Regulates: negatively regulates G1/S transition of mitotic cell cycle
